Organism: Homo sapiens
Source: Harmonizome dataset HMDB Metabolites of Enzymes
Set type: metabolite
Association: protein-metabolite associations by manual literature curation
Measurement: association by literature curation

Genes (80):
PISD, PIGS, ATP8B1, PLSCR1, PIK3CA, PLCB3, PITPNM1, PLCH2, PLCD1, PIGY, PIK3CB, PTDSS1, ATP11A, PTDSS2, PREX1, PLEKHA8, PLCG1, PIGC, PLCB2, PLSCR5, ATP11C, ATP10D, PLCXD1, ATP10A, PITPNM3,
PLCXD2, PIK3C3, PIGU, PLA1A, PLCG2, PLCD3, PIGF, PLCB1, PIP4P2, PIGX, PIGH, PITPNB, PIGT, INPP5D, PIK3CG, PIGL, ATP10B, PITPNM2, ATP8A2, PLCE1, ATP8B3, CAVIN2, PIGA, PIGB, PIGO,
PLCD4, PIP4P1, INPPL1, TPTE2, ATP9A, ASAP1, ATP11B, ATP8B2, PIGQ, PIGV, PITPNC1, ATP8A1, ATP8B4, PIGG, PLSCR3, PLSCR2, PLCB4, PLCZ1, PIK3CD, ACAP1, PLSCR4, PIGZ, PLCXD3, PITPNA, PLCH1,
PIGN, PLTP, PIGM, PIGW, PTEN

Set: PIP2(20:1(11Z)/18:1(9Z))
Link: http://www.hmdb.ca/metabolites/HMDB10117
